Organism: Saccharomyces cerevisiae S288C
Source: Alliance of Genome Resources disease annotations
Evidence codes: IEA electronic annotation

Associated genes (1):
- TGL1 (sterol esterase): implicated via orthology, IEA based on LIPA (Hsa)

Disease: cholesterol ester storage disease
A lysosomal acid lipase deficiency characterized by onset in childhood or later of progressive accumulation of cholesteryl esters and triglycerides primarily in the liver and spleen.
Identifier: DOID:14502
Synonyms: cholesteryl ester storage disease; partial cholesterol ester hydrolase deficiency; partial LAL deficiency; partial LIPA deficiency; partial lysosomal acid lipase deficiency
Parent terms: is a lysosomal acid lipase deficiency
